Hepatic cystine accumulation
Homo sapiens, Human Phenotype Ontology gene annotations

Accumulation of cystine in the liver.

Identifier: HP:6001032
Parent terms: is a Abnormal liver parenchyma morphology

Genes with this phenotype in their diseases (1):
- CTNS (cystinosin, lysosomal cystine transporter): nephropathic cystinosis (OMIM:219800)
